Organism: Mus musculus
Source: Enrichr
Each entry lists genes associated with a phenotype.

Abnormal Kidney Interlobular Artery Morphology MP:0011316: Mir204, Wt1, Agtr1a, REN, Agt, Vegfa
Abnormal Kidney Mesenchyme Morphology MP:0010985: Bmp4, Ret, Sall1, Bcl2, Tcf21, Bmp7, Ptgs2
Abnormal Kinocilium Morphology MP:0011060: Gpsm2, Pax8, Rest, Wdpcp, Myo6, Tmprss3, Cc2d2a
Abnormal Knee Joint Morphology MP:0030837: Col1a2, Fgf9, Enpp1, Col11a1, Col9a1, Bpnt2, Bmal1, Asah1
Abnormal Lacrimal Gland Morphology MP:0001346: Prlr, Foxc1, Id3, Aqp5, Ccr7, Pax6, Sirt1, Cftr
Abnormal Lacrimal Gland Physiology MP:0001348: Foxc1, Mc5r, Fam20c, Nrtn, Thbs1, Cdo1
Abnormal Lambdoid Suture Morphology MP:0003841: Lmna, Mmp2, Mbtd1, Ptch1, Fgfr3, Gli3
Abnormal Latent Inhibition Of Conditioning Behavior MP:0006299: Pde10a, Grm5, Disc1, Drd2, Slc6a1, Stx1a
Abnormal Lateral Geniculate Nucleus Morphology MP:0004165: Chrnb2, Tenm2, Hcar1, Mycbp2, Slc38a8, B2m, Cd247
Abnormal Lean Body Mass MP:0003959: Il1r1, C3ar1, Pdgfc, Lpp, Oprm1, Myoz1
Abnormal Left-Right Axis Symmetry Of The Somites MP:0005224: Hes7, Notch1, Zic3, Supt20, Disp1, Pbx1
Abnormal Lens Induction MP:0001288: Maf, Bmp4, Rab23, Foxe3, Csk, Pax6, Tfap2a
Abnormal Leukocyte Tethering Or Rolling MP:0003627: Fut7, Selp, Vim, Itgal, Icam1, St3gal4
Abnormal Limb Long Bone Morphology MP:0011504: Col2a1, Grem1, Kat6b, Gdf5, Sik3, Phex
Abnormal Limb Muscle Morphology MP:0021206: Asnsd1, Mymx, Wfikkn2, Wfikkn1, Fgf10, Ttn, Lbx1
Abnormal Lipid Oxidation MP:0010951: Tbc1d1, Hacd2, CYP2B6, Rps9, Tmem68, Nr1i3, Gyg1
Abnormal Liquid Preference MP:0001423: Adora2a, Itpr3, Nos1, Disc1, Pou2f3, Slc18a2, Acads
Abnormal Liver Bud Morphology MP:0012235: Map2k4, Bmp4, Hlx, Icmt, Hhex, Ncoa6, Mecom, Gata6
Abnormal Liver Lobule Morphology MP:0008987: Sox17, Timp3, Igf2bp1, Fah, Cyp19a1, Pierce1
Abnormal Liver Size MP:0004848: Egr1, Maf, Helz2, St14, Sufu, Wdfy3, Cox5b, Tgfbr3
Abnormal Locus Ceruleus Morphology MP:0003661: Phox2a, Prkn, Gbx2, Rnf180, Park7, Ascl1, Phox2b
Abnormal Lung Alveolus Development MP:0010995: Gak, Cep135, Rarb, Cilk1, Rc3h2, Hif3a, Safb
Abnormal Lung Position Or Orientation MP:0010853: Brd2, Zic3, Sh3pxd2a, Ift27, Pierce1, Pskh1
Abnormal Lung-Associated Mesenchyme Development MP:0011142: Nisch, Fgf9, Cilk1, Wnt2, Hopx, Tnrc6c
Abnormal Lymph Node Cortex Morphology MP:0002343: Cebpb, Rassf5, Ctsl, Ikzf1, Ccr7, Nfkb2
Abnormal Lymph Node Primary Follicle Morphology MP:0002345: Fut7, Slc35c1, Tnfrsf13b, Lta, Tnf, Chst4, Pbx1
Abnormal Lymph Organ Size MP:0002221: Itgb2, Il2ra, Fas, Nfkb1, Tnfsf13b, Lat
Abnormal Male Preputial Gland Morphology MP:0002717: Kiss1, Per2, Mab21l1, Sgta, Traf6, Uaca
Abnormal Mammary Fat Pad Morphology MP:0008904: Cav1, Net1, Fgf10, Map3k14, Cbl, Edar
Abnormal Mandibular Condyloid Process Morphology MP:0004595: Ednra, Dlx5, Idua, Dlx6, Npr2, Ror2, Spry2
Abnormal Marginal Zone B Cell Morphology MP:0008180: Nfkbia, Mfng, Fas, Il2rb, Eps15, Nkx2-3, Stk4
Abnormal Marginal Zone B Cell Physiology MP:0008193: Fcamr, Sh3bp2, Arhgef1, Bcl10, Zfp318, Sash3
Abnormal Mast Cell Differentiation MP:0005462: Ndst2, Gab2, Pla2g3, Pla2g4a, Tpsab1, Il3, Stat5a
Abnormal Mature B Cell Morphology MP:0008171: Ighm, Socs1, Sppl2a, Blnk, Tlr7, Cd22
Abnormal Mean Corpuscular Volume MP:0000226: Tfr2, Hba-a1, Slc4a1, Rlim, Hba-x, Mfsd2b
Abnormal Medial Ganglionic Eminence Morphology MP:0004276: Hhex, Ift88, Nosip, Id4, Prdm15, Wdfy3
Abnormal Medium Spiny Neuron Morphology MP:0008462: Gprin3, THUMPD3-AS1, Htt, Slitrk5, Sp9, Zswim6, Clock, Shank3
Abnormal Meiotic Spindle Morphology MP:0009761: Trp73, Mos, Spast, Mlh1, Exo1, Hmmr, Katnb1, Btrc
Abnormal Melanoblast Morphology MP:0009783: Edn3, Kitl, Kit, Fscn1, Sox10, Gli3
Abnormal Melanocyte Morphology MP:0002877: Prkcz, Kit, Myo5a, Rab27a, Mitf, Lyst

Collection: MGI Mammalian Phenotype Level 4 2024
